Organism: Canis lupus familiaris
Source: Gene Ontology annotations
Aspect: biological process
Further genes annotated only to more specific terms: 2023
Evidence codes: IBA biological aspect of ancestor; IDA direct assay; IEA electronic annotation; ISS sequence or structural similarity

Genes annotated directly (2):
- SOX9 (SRY-box transcription factor 9): involved in, ISS
- RRBP1 (ribosome binding protein 1): involved in, IDA PMID:7790375

Genes annotated directly: involved in, IEA (1490):
A0A8I3M9S5, A0A8I3MFT6, A0A8I3MHR2, A0A8I3MKX3, A0A8I3MUN0, A0A8I3MV34, A0A8I3MXH8, A0A8I3MXR7, A0A8I3MY79, A0A8I3MY88, A0A8I3MYW5, A0A8I3N151, A0A8I3N3H9, A0A8I3N5B3, A0A8I3N631, A0A8I3NA22, A0A8I3NAA7, A0A8I3NB07, A0A8I3NBI1, A0A8I3NCU5, A0A8I3NG63, A0A8I3NIC9, A0A8I3NP08, A0A8I3NPY8, A0A8I3NSU1,
A0A8I3NU88, A0A8I3NVD9, A0A8I3NW32, A0A8I3NW60, A0A8I3NWZ8, A0A8I3NX45, A0A8I3NXL3, A0A8I3NXX4, A0A8I3NYL6, A0A8I3NZ44, A0A8I3P117, A0A8I3P157, A0A8I3P2W4, A0A8I3P363, A0A8I3P3C5, A0A8I3P3V6, A0A8I3P4I2, A0A8I3P4U2, A0A8I3P594, A0A8I3P5D9, A0A8I3P5Y4, A0A8I3P6X6, A0A8I3P7D4, A0A8I3P898, A0A8I3P8B4,
A0A8I3P8K9, A0A8I3P952, A0A8I3P994, A0A8I3P9P9, A0A8I3P9Q8, A0A8I3P9X9, A0A8I3PAJ1, A0A8I3PBG2, A0A8I3PCR6, A0A8I3PCY7, A0A8I3PEQ5, A0A8I3PFL4, A0A8I3PFS4, A0A8I3PG08, A0A8I3PID8, A0A8I3PII1, A0A8I3PLB1, A0A8I3PLR9, A0A8I3PNF0, A0A8I3PNN3, A0A8I3PRD1, A0A8I3PT58, A0A8I3Q1J9, A0A8I3QAX2, A0A8I3QCP0,
A0A8I3QNC3, A0A8I3QNQ4, A0A8I3QQT1, A0A8I3RNX3, A0A8I3RS72, A0A8I3RSF4, A0A8I3RTN9, A0A8I3RU69, A0A8I3RU85, A0A8I3RWA6, A0A8I3RWK3, A0A8I3RXZ7, A0A8I3RYH6, A0A8I3S223, A0A8I3S2X8, A0A8I3S4M5, A0A8I3S4V1, A0A8I3S704, A0A8I3SA57, A0A8I3SCI5, ABL2, ABR, ACKR4, ACKR5, ACVR1B,
ADCY8, ADGRG7, ADRA1A, ADRA1B, ADRA1D, ADRA2A, ADRA2B, ADRA2C, ADRB2, ADRB3, AFDN, AGTR1, AGTR2, AKAP9, AKT3, AMBN, ANGPTL3, ANGPTL8, ANK1, ANK2, ANK3, ANKDD1A, APBB1IP, APLN, APOA2,
APOB, ARAF, ARAP1, ARAP2, ARAP3, ARHGAP1, ARHGAP10, ARHGAP12, ARHGAP15, ARHGAP17, ARHGAP18, ARHGAP19, ARHGAP20, ARHGAP21, ARHGAP22, ARHGAP23, ARHGAP24, ARHGAP25, ARHGAP26, ARHGAP27, ARHGAP28, ARHGAP29, ARHGAP30, ARHGAP31, ARHGAP32,
ARHGAP33, ARHGAP35, ARHGAP36, ARHGAP39, ARHGAP4, ARHGAP42, ARHGAP44, ARHGAP45, ARHGAP5, ARHGAP6, ARHGAP8, ARHGAP9, ARR3, ARRB1, ARRB2, AVPR1A, AVPR1B, AVPR2, BANK1, BCR, BDKRB2, BGLAP, BMP5, BRAF, BRS3,
C1QA, C1QB, C1QC, C1QTNF12, C1QTNF2, C1QTNF5, C3AR1, C5AR1, C5AR2, CAFA-T2R12, CAFA-T2R67, CALCOCO1, CAMKK1, CAMKK2, CANFAMV1R558, CARTPT, CBLB, CCDC3, CCDC88A, CCDC88C, CCK, CCKAR, CCL20, CCN2, CCN3,
CCR1, CCR10, CCR2, CCR3, CCR6, CCR7, CCR9, CCRL2, CD180, CD34, CD72, CD79B, CD86, CDKN1B, CDNF, CELSR2, CELSR3, CHADL, CHN1, CHN2, CHRM1, CHRM2, CHRM3, CHRM4, CHRM5,
CHRNA2, CHRNA4, CHRNB1, CHRNB2, CHRND, CLEC11A, CLEC1B, CLU, CMKLR1, CMKLR2, CNR2, COLEC10, CRADD, CRIPTO, CSF2, CTSG, CUL3, CUL5, CX3CR1, CXCR2, CXCR3, CXCR5, CXCR6, CYSLTR1, CYSLTR2,
DAPK1, DEPDC1B, DGKA, DGKB, DGKD, DGKE, DGKG, DGKH, DGKI, DGKK, DGKQ, DGKZ, DIRAS1, DIRAS2, DLC1, DRD1, DRD2, DRD3, DRD4, DRD5, DTHD1, DUSP22, ECE1, ECM1, EDARADD,
EDN2, EDN3, EDNRA, EDNRB, EGFR, EMILIN1, EPHA10, ERAS, ERBB3, ERBB4, ERFE, F2R, F2RL1, F2RL2, F2RL3, FADD, FAM13A, FAM13B, FARP2, FAS, FBN1, FBN2, FBN3, FFAR1, FFAR2,
FFAR4, FGF11, FGF12, FGF13, FGF14, FGF18, FGF5, FGF7, FGF8, FGL1, FKBP8, FLT3LG, FNBP1, FNBP1L, FPR2, FSHR, G3FJC0, GAB2, GALP, GALR2, GALR3, GAS6, GATA3, GCG, GDNF,
GHRL, GHSR, GIP, GJA1, GKAP1, GMFB, GMFG, GMIP, GNA11, GNA12, GNA13, GNA14, GNA15, GNAI1, GNAI2, GNAI3, GNAL, GNAO1, GNAQ, GNAS, GNAT1, GNAT2, GNAT3, GNAZ, GNB1,
GNB2, GNB3, GNB4, GNB5, GNRH1, GNRHR, GPBAR1, GPER1, GPR101, GPR119, GPR12, GPR132, GPR135, GPR139, GPR141, GPR142, GPR146, GPR151, GPR152, GPR157, GPR160, GPR161, GPR162, GPR17, GPR171,
GPR173, GPR174, GPR176, GPR18, GPR183, GPR19, GPR20, GPR21, GPR22, GPR25, GPR26, GPR27, GPR3, GPR31, GPR33, GPR35, GPR37, GPR37L1, GPR39, GPR4, GPR45, GPR50, GPR52, GPR55, GPR6,
GPR61, GPR62, GPR63, GPR65, GPR68, GPR75, GPR82, GPR83, GPR84, GPR85, GPR87, GPR88, GRB10, GRB14, GRB7, GREM1, GREM2, GRK1, GRK2, GRK3, GRK4, GRK5, GRK6, GRK7, GRPR,
GSK3A, GSK3B, HAMP, HCAR1, HCAR2, HCRTR1, HGF, HIF1A, HRAS, HRH1, HRH3, HRH4, HTR1D, HTR1E, HTR1F, HTR2B, HTR2C, HTR4, HTR5A, HTR6, HTR7, ICAM1, ICAM4, ICAM5, IFIH1,
IFNB1, IGF2, IGFBPL1, IL10, IL11, IL17B, IL17C, IL17D, IL17F, IL18R1, IL18RAP, IL1R1, IL1RAP, IL1RAPL1, IL1RAPL2, IL1RN, IL20, IL22, IL24, IL26, IL31, IL33, IL36R, IL36RN, IL7,
IMPA2, INPP5B, INSL6, IQGAP2, IRAK1, IRAK2, IRAK4, IRS1, IRS4, ITK, IZUMO1, JAK2, KAZALD1, KISS1R, KITLG, KLRK1, KNG1, KRAS, KSR1, KSR2, LAMA1, LAT, LEP, LGALS9, LGI1,
LGR4, LHCGR, LMBR1, LOC100683099, LOC100685324, LOC100687441, LOC100688321, LOC102153616, LOC106559928, LOC106560021, LOC106560070, LOC111093726, LOC119863872, LOC119863890, LOC119863894, LOC119863898, LOC119864120, LOC119864123, LOC119864125, LOC119864126, LOC119864127, LOC119864128, LOC119864129, LOC119864131, LOC119864132,
LOC119864133, LOC119864295, LOC119864298, LOC119864445, LOC119864882, LOC119864884, LOC119864887, LOC119864888, LOC119864890, LOC119864891, LOC119864893, LOC119864897, LOC119864931, LOC119864986, LOC119864987, LOC119864989, LOC119865171, LOC119865869, LOC119865872, LOC119865874, LOC119865984, LOC119867629, LOC119868824, LOC119868846, LOC119868847,
LOC119868849, LOC119868906, LOC119868924, LOC119868927, LOC119869077, LOC119869210, LOC119869216, LOC119869315, LOC119870945, LOC119871146, LOC119871298, LOC119872308, LOC119873563, LOC119873596, LOC119873752, LOC119873754, LOC119874718, LOC119875989, LOC119876770, LOC119876959, LOC119877338, LOC119877346, LOC119877363, LOC119877769, LOC119877821,
LOC119878280, LOC119878376, LOC119878391, LOC119878392, LOC119878457, LOC119878667, LOC119878695, LOC119878771, LOC119879090, LOC119879142, LOC119879188, LOC119879316, LOC119879344, LOC119879369, LOC119879376, LOC119881753, LOC403898, LOC477589, LOC479761, LOC480476, LOC482215, LOC482217, LOC482230, LOC482553, LOC482569,
LOC483514, LOC483515, LOC483568, LOC484858, LOC485224, LOC485225, LOC485259, LOC485275, LOC485282, LOC485299, LOC485300, LOC485303, LOC485909, LOC487457, LOC487476, LOC488130, LOC488311, LOC488617, LOC489315, LOC489332, LOC489342, LOC490585, LOC491316, LOC491645, LOC491652,
LOC491653, LOC541568, LOC541584, LOC607055, LOC607515, LOC608349, LOC609026, LOC609557, LPAR1, LPAR2, LPAR3, LPAR4, LPAR5, LPAR6, LRP8, LRPAP1, LRRK1, LRRK2, LRTM1, LSP1, LTB, LTB4R, LTB4R2, MAP2K5, MAP3K7,
MAPK6, MAS1, MAVS, MC2R, MC3R, MC4R, MC5R, MCHR1, MCHR2, MDK, METRNL, MFHAS1, MLN, MLNR, MMRN2, MRAS, MRGPRD, MRGPRF, MRGPRX, MSR1, MTNR1A, MTNR1B, MYD88, MYO9A, MYO9B,
NAMPT, NBL1, NDNF, NECTIN2, NENF, NFAM1, NFKB1, NFKB2, NGFR, NLK, NLRP1, NLRP6, NMBR, NMUR1, NMUR2, NOSTRIN, NPBWR1, NPFFR1, NPFFR2, NPSR1, NPY2R, NPY4R, NRADD, NRAS, NRG2,
NSMAF, NTSR1, NTSR2, NXNL1, OCRL, OLFM2, OPHN1, OPN1SW, OPN3, OPN4, OPN5, OPRD1, OPRK1, OPRM1, OR10A3, OR10A3E, OR10A4, OR10A5, OR10A5D, OR10A5E, OR10A5F, OR10A7, OR10AA2, OR10AA5, OR10AB2,
OR10AB3, OR10AG1, OR10AG63, OR10AG64, OR10AG65, OR10AG66, OR10AG67, OR10AG68, OR10AI1, OR10C1, OR10D4, OR10D5, OR10D5B, OR10G6, OR10G9, OR10G9C, OR10H1, OR10H1E, OR10H4C, OR10H4D, OR10H5B, OR10J14, OR10J2, OR10J4, OR10J5,
OR10K1, OR10K2, OR10N1, OR10Q1, OR10Q2, OR10S1, OR10T1, OR10T2, OR10V1, OR10V10, OR10V4, OR10V5, OR10W1, OR10Z1, OR11G11, OR11G2, OR11G2B, OR11G5, OR11G7, OR11G9, OR11H12, OR11H6, OR11H7, OR11I1, OR11J4,
OR11J6, OR12J1, OR13A1, OR13C1, OR13C11B, OR13C11C, OR13C2, OR13C2B, OR13C3, OR13C4, OR13C7F, OR13C7G, OR13C7H, OR13C7I, OR13C8, OR13D1, OR13D1B, OR13D2, OR13D3, OR13E1, OR13F1, OR13F1B, OR13G1, OR13J1, OR13L2,
OR13P3, OR13P4, OR14I2, OR14J1, OR1K1, OR1P1, OR2A12, OR2A14, OR2A2, OR2A25, OR2A5, OR2A58, OR2A7, OR2A9, OR2A9B, OR2AD2, OR2AE1, OR2AG1C, OR2AG1D, OR2AG2, OR2AG2C, OR2AH1, OR2AH1B, OR2AJ7, OR2AK3,
OR2AV1, OR2B11, OR2B7, OR2B8, OR2C1, OR2C3, OR2D2, OR2D3, OR2D37, OR2D3G, OR2F1D, OR2H10, OR2L17, OR2L3, OR2L3B, OR2L5, OR2L5C, OR2R1, OR2T1, OR2T11, OR2T13, OR2T15, OR2T2, OR2T20, OR2T22,
OR2T24, OR2T26, OR2T27, OR2T4B, OR2T4D, OR2T6, OR2W1, OR2W11, OR2W3, OR2Z1, OR4A15, OR4A2, OR4A40, OR4A47, OR4A47B, OR4A47C, OR4A47D, OR4B1, OR4C1, OR4C10, OR4C10C, OR4C10E, OR4C10F, OR4C11, OR4C11I,
OR4C12C, OR4C136, OR4C137, OR4C146, OR4C26, OR4C32, OR4C38, OR4C5, OR4C58, OR4C59, OR4D1, OR4D10, OR4D11, OR4D2, OR4D2C, OR4D5, OR4D6, OR4D9, OR4D9B, OR4D9D, OR4E1, OR4F63, OR4G10, OR4G11, OR4G18,
OR4G8, OR4G9, OR4H12, OR4K14, OR4K1B, OR4K2, OR4K5, OR4K6, OR4L1, OR4N2B, OR4N5, OR4P11, OR4P30, OR4P32, OR4P4, OR4P6, OR4P7, OR4Q2, OR4Q3, OR4Q3B, OR4S1, OR4S2, OR4X1, OR4X2, OR51A18,
OR51A25, OR51A4, OR51A6, OR51A8, OR51AB4, OR51AC4, OR51AI5, OR51B18, OR51B4, OR51B9, OR51C1, OR51E2, OR51F1, OR51G2, OR51H1, OR51H2, OR51H5, OR51K1, OR51K2, OR51L1, OR51L4, OR51L5, OR51M1, OR51P1, OR51R1,
OR51S1, OR51T1, OR51V1B, OR51V21, OR52A16, OR52A17, OR52A5C, OR52AB2, OR52AB3, OR52AB4, OR52AC1, OR52AD1, OR52B2, OR52B4, OR52D3, OR52E1, OR52E2, OR52E22, OR52E2B, OR52E4B, OR52E7, OR52E8C, OR52H1B, OR52H1C, OR52H2,
OR52H7, OR52H9, OR52I1, OR52J3, OR52J8, OR52K1, OR52K1B, OR52L1, OR52L2, OR52N2, OR52N2G, OR52N4, OR52N4F, OR52N4G, OR52N4K, OR52P1, OR52P2, OR52U1C, OR52W1, OR52X1, OR52X3, OR55B1, OR56A1, OR56A1B, OR56A3C,
OR56A3D, OR56A4, OR56A4B, OR56B1, OR56B2, OR56B2C, OR56B2D, OR56B6, OR5A1, OR5AC1, OR5AC26, OR5AC27, OR5AK6, OR5AK7, OR5AK8, OR5AL2, OR5AP2, OR5AQ1, OR5AR1, OR5AS1, OR5B12, OR5B17, OR5B2, OR5B21, OR5B24,
OR5B2B, OR5B3, OR5B33, OR5B35, OR5B3B, OR5BA1, OR5BS1, OR5C1, OR5D13, OR5D14, OR5D15, OR5D17, OR5D18, OR5D3, OR5E1, OR5F1, OR5G1, OR5G1B, OR5G3, OR5G5, OR5H11, OR5H12, OR5H13, OR5H16, OR5H9,
OR5J1, OR5J2, OR5J2B, OR5K1, OR5K18, OR5K5, OR5L1, OR5L1B, OR5L1C, OR5M10, OR5M12, OR5M13, OR5M13C, OR5M3, OR5M3C, OR5M5, OR5M8, OR5M9, OR5P2, OR5P4, OR5P5, OR5T1, OR5T1B, OR5T2, OR5T2B,
OR5T8, OR5W1, OR5W2, OR5W2B, OR5W6, OR5W7, OR6A2, OR6AA6, OR6AA7, OR6B1, OR6B2, OR6B2C, OR6B2D, OR6B6, OR6B9, OR6C1, OR6C17, OR6C1K, OR6C27, OR6C2F, OR6C2G, OR6C33, OR6C35, OR6C38, OR6C4,
OR6C53, OR6C6, OR6C63, OR6C69, OR6C6J, OR6C6K, OR6C74, OR6C75, OR6C75C, OR6C83, OR6C85, OR6C87, OR6C89, OR6D5, OR6D6, OR6E1, OR6F1, OR6K8, OR6M1, OR6M2, OR6M2B, OR6M6, OR6N1, OR6N2, OR6P1,
OR6Q1, OR6T1, OR6V1, OR6W1, OR6X1, OR6Y1P, OR6Z2, OR6Z3, OR7R1, OR8A1, OR8B1, OR8B100, OR8B12, OR8B1J, OR8B1K, OR8B1L, OR8B1M, OR8B1N, OR8B1O, OR8B3, OR8B58, OR8B60, OR8B9, OR8C7, OR8D1,
OR8D2, OR8D4, OR8D6, OR8G3, OR8G6, OR8J2, OR8J2B, OR8J2C, OR8J3, OR8K1, OR8K5, OR8K54, OR8K7, OR8K71, OR8K86, OR8K87, OR8U3, OR8U8, OR8U9, OR9A2, OR9A4, OR9A4C, OR9G1, OR9G10, OR9G3,
OR9G4, OR9I1, OR9I2, OR9K1, OR9K2, OR9K2C, OR9K2D, OR9K7, OR9M1, OR9Q4, OR9S11, OR9S12, OR9S16, OR9S19, OR9S20, OR9S22, OR9S25, OR9S26, OR9S5, OR9S6, OSGIN1, OSGIN2, OXER1, OXGR1, OXSR1,
OXTR, P2RX4, P2RY1, P2RY10, P2RY11, P2RY12, P2RY14, P2RY2, P2RY6, P2RY8, PCNT, PDE10A, PDE11A, PDE1A, PDE1B, PDE1C, PDE2A, PDE3A, PDE3B, PDE4A, PDE4B, PDE4C, PDE4D, PDE5A, PDE6A,
PDE6B, PDE6C, PDE7A, PDE7B, PDE8A, PDE8B, PDE9A, PDGFRB, PEX11A, PGLYRP1, PIDD1, PIK3AP1, PIK3R2, PITPNC1, PKN1, PKN2, PKN3, PLCB1, PLCB2, PLCB3, PLCB4, PLCD1, PLCD3, PLCD4, PLCE1,
PLCG1, PLCG2, PLCH1, PLCH2, PLCL1, PLCL2, PLCXD3, PLCZ1, PLPP1, PLPPR1, PLPPR2, PLPPR5, PMCH, PPARA, PPARD, PPP1R12A, PPP1R12B, PPP1R12C, PPP1R1A, PPP1R1B, PPP1R1C, PPP2R5A, PPP2R5B, PPP2R5C, PPP2R5D,
PPP2R5E, PREX2, PRKCD, PRKCE, PRKCQ, PRL, PRLHR, PROKR1, PROKR2, PTAFR, PTGDR, PTGDR2, PTGER3, PTGER4, PTGFR, PTGIR, PTN, PTPRR, QRFPR, RABEP1, RABEP2, RACGAP1, RAF1, RALA, RALB,
RALBP1, RALGDS, RAP1A, RAP1B, RAP2A, RAP2B, RAP2C, RAPGEF2, RAPGEF6, RAPH1, RASA1, RASIP1, RASSF1, RASSF10, RASSF6, RASSF7, RASSF8, RASSF9, RETN, RETNLB, RGL1, RGL2, RGL3, RGR, RGS1,
RGS12, RGS14, RHEB, RHEBL1, RHO, RHPN1, RHPN2, RIN1, RIN2, RIN3, RIPK1, RIT1, RIT2, RLN2, RLN3, ROCK1, ROCK2, RPS6KB1, RPS6KB2, RRAS, RRAS2, RRH, RSU1, RTKN, RTKN2,
RXFP1, RXFP2, RXFP3, S1PR1, S1PR2, S1PR3, S1PR4, S1PR5, SACK1A, SACK1G, SACK1H, SAG, SARM1, SAV1, SCT, SCUBE1, SCUBE2, SCUBE3, SECTM1, SH2B1, SH2B2, SH2B3, SH3BP1, SH3BP2, SHB,
SHF, SIGIRR, SIT1, SLIT2, SNX17, SNX27, SOX8, SPARCL1, SRGAP1, SRGAP2, SRGAP3, SSTR1, SSTR2, SSTR3, SSTR5, STAM2, STARD13, STARD8, STAT1, STAT2, STAT3, STAT4, STAT5A, STAT5B, STAT6,
STC1, STC2, STK3, STK39, STK4, STUB1, SUCNR1, SUFU, SYDE1, SYDE2, SYT9, TAAR5, TACR3, TAFA1, TAFA2, TAFA3, TAFA4, TAGAP, TAS2R3, TAS2R4, TAS2R7, TBXA2R, TCP11L2, TENM1, TENM2,
TENM3, TENM4, TGFBRAP1, THOC1, TIAM1, TIAM2, TICAM1, TICAM2, TIFA, TIFAB, TIMP1, TIRAP, TLR1, TLR2, TLR3, TLR4, TLR5, TLR7, TLR8, TLR9, TMEM102, TNFRSF11B, TNFRSF21, TNFRSF25, TNFRSF8,
TNFSF10, TNFSF11, TNFSF12, TNFSF13, TNFSF13B, TNFSF15, TNFSF18, TNFSF4, TNFSF8, TNK2, TOM1, TOM1L2, TRADD, TRAF2, TRAF3, TRAF4, TRAF5, TRAF6, TRAIP, TRHR, TRIP10, TSHR, TSLP, TTR, ULK1,
UNC5A, UNC5B, UNC5C, UNC5CL, UNC5D, UTS2R, VAV2, VEGFD, VGF, WNK1, WNK4, WNT11, XCR1, ZP3, ZYX

Genes annotated directly: involved in, IBA; IEA (135):
OLFM1, SACK1B, OR1L8, OR7A55, OR1M1, PRKAB1, OR7A74, OR1A1, CARD11, SACK1F, SACK1E, NPR3, OR7A63, OR2AT2, LOC486582, BEX5, OR7A23, OR7A67, A0A8I3PFK9, OR7A71, OR7G14, CDK4, OR8S7, CDK2, OR2AT4,
PLPP3, LOC111092726, OR1I1, LOC609833, OR7A54, A0A8I3N1C2, OR1AB3, OR7G5, RASD2, OR7A56, A0A8I3QNH4, OLFML3, OR8S1, LOC119877633, OR7G8, A0A8I3MEX4, DUSP15, OR1F15, TOM1L1, CBLC, OR7A73, OLFML2B, OR1L6, AKAP12, A0A8I3NRE1,
OR7D7, OR1AD1, POMC, OR7E153, OR7A58, OR7A65, A0A8I3N6H9, CEACAM1, OR8S10, PLPP2, OR3A1H, A0A8I3NXN7, OR7G6, A0A8I3NJ07, OR7A64, OLFM4, TCP11, OR1M1B, TAMALIN, OR7G13, MAGI2, A0A8I3NL76, PLPPR4, A0A8I3S9J1, PRKAB2,
OR8S3, OLFM3, GAB1, OR7G10, MAGI1, LOC486566, CBL, OR3A2, LOC119866345, OR7A69, LOC100688940, PTPN5, OR7C1, GLDN, OR8S15, LOC119866335, LOC119877634, OR7G9, A0A8I3PFB3, OR1AF1, OR7G3, OR7D2, PLPPR3, IMPA1, ANXA1,
OR3A1, A0A8I3PJK6, LOC119864860, A0A8I3NWZ1, OR7G7, OR8BJ4, A0A8I3PKF2, LOC100684429, A0A8I3NXB1, OR7A60, CDK3, TAB1, SACK1D, OR7C19, A0A8I3P219, MYOC, TSPEAR, OR7A26, OR8S2, SACK1C, A0A8I3PFC0, OLFML2A, PTPN7, CDK6, MAGI3,
RASD1, OR7E154, OR8S9, OR7A53, TCP11L1, LMBR1L, A0A8I3PH63, A0A8I3NNG1, TRIP6, OR7A52

Genes annotated directly: involved in, IBA (120):
- A0A8I3MVQ9
- A0A8I3NJE3
- A0A8I3P160
- A0A8I3P5B9
- A0A8I3P5T9
- A0A8I3QP94
- A0A8I3QRX3
- A0A8I3S0D9
- A0A8I3S634
- AGRN (agrin)
- ANGPT4 (angiopoietin 4)
- CAMK1 (calcium/calmodulin dependent protein kinase I)
- CAMK1D (calcium/calmodulin dependent protein kinase ID)
- CAMK1G (calcium/calmodulin dependent protein kinase IG)
- CAMK4 (calcium/calmodulin dependent protein kinase IV)
- CARD14 (caspase recruitment domain family member 14)
- CARD9 (caspase recruitment domain family member 9)
- CASKIN2 (CASK interacting protein 2)
- CD2 (CD2 molecule)
- CD300E (CD300e molecule)
- CD300LG (CD300 molecule like family member g)
- CD69 (CD69 molecule)
- CDC42 (cell division cycle 42)
- CDC7 (cell division cycle 7)
- CNTNAP2 (contactin associated protein 2)
- CNTNAP3 (contactin associated protein 3)
- CNTNAP4 (contactin associated protein family member 4)
- CNTNAP5 (contactin associated protein family member 5)
- COMMD6 (COMM domain containing 6)
- COMMD8 (COMM domain containing 8)
- CSNK1G2 (casein kinase 1 gamma 2)
- CSPG4 (chondroitin sulfate proteoglycan 4)
- DUSP1 (dual specificity phosphatase 1)
- DUSP10 (dual specificity phosphatase 10)
- DUSP16 (dual specificity phosphatase 16)
- DUSP2 (dual specificity phosphatase 2)
- DUSP4 (dual specificity phosphatase 4)
- DUSP5 (dual specificity phosphatase 5)
- DUSP6 (dual specificity phosphatase 6)
- FAM3A (FAM3 metabolism regulating signaling molecule A)
- FAM3C (FAM3 metabolism regulating signaling molecule C)
- FAM3D (FAM3 metabolism regulating signaling molecule D)
- FCAMR (Fc alpha and mu receptor)
- GRAP (GRB2 related adaptor protein)
- GRAP2 (GRB2 related adaptor protein 2)
- ILKAP (ILK associated serine/threonine phosphatase)
- KREMEN1 (kringle containing transmembrane protein 1)
- LAMA4 (laminin subunit alpha 4)
- LOC100682670 (uncharacterized LOC100682670)
- LOC100686047 (protein CD300H-like)
- LOC100686271 (paired immunoglobulin-like type 2 receptor alpha)
- LOC100687968 (C-type lectin domain family 2 member F-like)
- LOC100855903 (14-3-3 protein zeta/delta-like)
- LOC106559612 (T-cell-interacting, activating receptor on myeloid cells protein 1-like)
- LOC119866928 (cell division control protein 42 homolog)
- LOC119875990 (T-cell-interacting, activating receptor on myeloid cells protein 1-like)
- LOC403934 (cell division cycle 42)
- LOC479459 (14-3-3 protein theta-like)
- LOC484314 (T-cell-interacting, activating receptor on myeloid cells protein 1-like)
- LOC609800 (CMRF35-like molecule 6)
- LY9 (lymphocyte antigen 9)
- MAP3K10 (mitogen-activated protein kinase kinase kinase 10)
- MAP3K19 (mitogen-activated protein kinase kinase kinase 19)
- MAP3K21 (mitogen-activated protein kinase kinase kinase 21)
- MOB3A (MOB kinase activator 3A)
- MOB3B (MOB kinase activator 3B)
- MOS (MOS proto-oncogene, serine/threonine kinase)
- MVP (major vault protein)
- MYLK2 (myosin light chain kinase 2)
- MYLK3 (myosin light chain kinase 3)
- MYLK4 (myosin light chain kinase family member 4)
- NDRG1 (N-myc downstream regulated 1)
- NDRG2 (NDRG family member 2)
- NDRG3 (NDRG family member 3)
- NRXN2 (neurexin 2)
- NRXN3 (neurexin 3)
- OR1E1 (olfactory receptor family 1 subfamily E member 1)
- OSCAR (osteoclast associated Ig-like receptor)
- PHKG2 (phosphorylase kinase catalytic subunit gamma 2)
- PIGR (polymeric immunoglobulin receptor)
- PILRA (paired immunoglobin like type 2 receptor alpha)
- PP2D1 (protein phosphatase 2C like domain containing 1)
- PPM1E (protein phosphatase, Mg2+/Mn2+ dependent 1E)
- PPM1G (protein phosphatase, Mg2+/Mn2+ dependent 1G)
- PPM1L (protein phosphatase, Mg2+/Mn2+ dependent 1L)
- PRKG2 (protein kinase cGMP-dependent 2)
- PTPN9 (protein tyrosine phosphatase non-receptor type 9)
- PTPRC (protein tyrosine phosphatase receptor type C)
- PTPRE (protein tyrosine phosphatase receptor type E)
- PTPRF (protein tyrosine phosphatase receptor type F)
- PTPRG (protein tyrosine phosphatase receptor type G)
- PTPRH (protein tyrosine phosphatase receptor type H)
- PTPRJ (protein tyrosine phosphatase receptor type J)
- PTPRU (protein tyrosine phosphatase receptor type U)
- PTPRZ1 (protein tyrosine phosphatase receptor type Z1)
- RAC2 (Rac family small GTPase 2)
- RAC3 (Rac family small GTPase 3)
- RHOBTB1 (Rho related BTB domain containing 1)
- RHOC (ras homolog family member C)
- RHOD (ras homolog family member D)
- RHOG2 (RHOG family member 2)
- RHOH (ras homolog family member H)
- RHOJ (ras homolog family member J)
- RHOQ (ras homolog family member Q)
- RHOU (ras homolog family member U)
- RHOV (ras homolog family member V)
- RIPK2 (receptor interacting serine/threonine kinase 2)
- RND1 (Rho family GTPase 1)
- RND2 (Rho family GTPase 2)
- SLAMF1 (signaling lymphocytic activation molecule family member 1)
- SLAMF7 (SLAM family member 7)
- SLAMF8 (SLAM family member 8)
- SLAMF9 (SLAM family member 9)
- STK11 (serine/threonine kinase 11)
- STK33 (serine/threonine kinase 33)
- TM2D2 (TM2 domain containing 2)
- TTBK2 (tau tubulin kinase 2)
- VRK2 (VRK serine/threonine kinase 2)
- YWHAE (tyrosine 3-monooxygenase/tryptophan 5-monooxygenase activation protein epsilon)
- YWHAQ (tyrosine 3-monooxygenase/tryptophan 5-monooxygenase activation protein theta)

Genes annotated directly: involved in, IEA; IBA (9):
CCN5, CCN6, RASSF3, RASSF4, CCN1, CCN4, PDPN, RASSF2, RASSF5

GO term: signal transduction
The cellular process in which a signal is conveyed to trigger a change in the activity or state of a cell. Signal transduction begins with reception of a signal (e.g. a ligand binding to a receptor or receptor activation by a stimulus such as light), or for signal transduction in the absence of ligand, signal-withdrawal or the activity of a constitutively active receptor. Signal transduction ends with regulation of a downstream cellular process, e.g. regulation of transcription or regulation of a metabolic process. Signal transduction covers signaling from receptors located on the surface of the cell and signaling via molecules located within the cell. For signaling between cells, signal transduction is restricted to events at and within the receiving cell.
Identifier: GO:0007165
Parent terms: is a cellular process; is a regulation of cellular process; part of cell communication; part of signaling; part of cellular response to stimulus
Child terms with annotated genes: immune response-regulating signaling pathway (198); cell surface receptor signaling pathway (1258); G protein-coupled receptor signaling pathway (1361); serotonin receptor signaling pathway (12); phototransduction (17); hormone-mediated signaling pathway (86); carbohydrate mediated signaling (3); signal transduction involved in regulation of gene expression (4); neuronal signal transduction (2); intracellular signal transduction (1094); signal transduction in absence of ligand (15); bile acid signaling pathway (3); lipoprotein particle mediated signaling (2); sphingolipid mediated signaling pathway (13); apoptotic signaling pathway (154); necroptotic signaling pathway (6); postsynaptic signal transduction (36); granzyme-mediated programmed cell death signaling pathway (7); ligand-gated ion channel signaling pathway (23)
